Selegiline hydrochloride
Homo sapiens, DSigDB

Evidence: PubChem bioassay activity

Targets (1):
- POLI (DNA polymerase iota): Potency 79.4328 uM
